Signature: Lung_not_cancer_Temple01_57genes
Species: Homo sapiens
Database: GeneSigDB
Description: Figure 4b: Genes regulated   2-fold in TF1.8 cells 8 h after IL-5 withdrawal  relative to
the 8-h control cells exposed to IL-5
Tissue: Lung not cancer
Study organism: Human
Platform: affy_Hu6800
Source paper: PMID 11694447, Figure4b1

Genes (48):
- ARPC1A (actin related protein 2/3 complex subunit 1A)
- CCNF (cyclin F)
- SAC3D1 (SAC3 domain containing 1)
- GYPA (glycophorin A (MNS blood group))
- PIM1 (Pim-1 proto-oncogene, serine/threonine kinase)
- BYSL (bystin like)
- IFI16 (interferon gamma inducible protein 16)
- CCNH (cyclin H)
- NR2C2 (nuclear receptor subfamily 2 group C member 2)
- GDI2 (GDP dissociation inhibitor 2)
- SERPINI1 (serpin family I member 1)
- TRIB2 (tribbles pseudokinase 2)
- PPIF (peptidylprolyl isomerase F)
- WT1 (WT1 transcription factor)
- RFC1 (replication factor C subunit 1)
- SLC20A1 (solute carrier family 20 member 1)
- DUSP5 (dual specificity phosphatase 5)
- NQO1 (NAD(P)H quinone dehydrogenase 1)
- HSPA1B (heat shock protein family A (Hsp70) member 1B)
- SLC39A14 (solute carrier family 39 member 14)
- PDCD4 (programmed cell death 4)
- AQP3 (aquaporin 3 (Gill blood group))
- FECH (ferrochelatase)
- RUNX1T1 (RUNX1 partner transcriptional co-repressor 1)
- TXNIP (thioredoxin interacting protein)
- TNFSF10 (TNF superfamily member 10)
- HYAL1 (hyaluronidase 1)
- RPS6KA3 (ribosomal protein S6 kinase A3)
- PTPN1 (protein tyrosine phosphatase non-receptor type 1)
- PMP22 (peripheral myelin protein 22)
- ACSM3 (acyl-CoA synthetase medium chain family member 3)
- SOX4 (SRY-box transcription factor 4)
- ETV5 (ETS variant transcription factor 5)
- IDI1 (isopentenyl-diphosphate delta isomerase 1)
- PTPRC (protein tyrosine phosphatase receptor type C)
- LDLR (low density lipoprotein receptor)
- CPT2 (carnitine palmitoyltransferase 2)
- CIITA (class II major histocompatibility complex transactivator)
- GPR3 (G protein-coupled receptor 3)
- NEFH (neurofilament heavy chain)
- PIM2 (Pim-2 proto-oncogene, serine/threonine kinase)
- MANF (mesencephalic astrocyte derived neurotrophic factor)
- SLC26A2 (solute carrier family 26 member 2)
- GYPB (glycophorin B (MNS blood group))
- CAMLG (calcium modulating ligand)
- TDG (thymine DNA glycosylase)
- CTBP1 (C-terminal binding protein 1)
- GYPE (glycophorin E (MNS blood group))
